Thermus phage P23-45: curated Gene Ontology annotations
Source: UniProt-GOA
Evidence codes: ISS sequence or structural similarity

host cell cytoplasm (cellular component, GO:0030430)
- P23p89 (Major capsid protein): located in, ISS
